microRNA set: NOTUM
Species: Homo sapiens
Database: miEAA, miRTarBase mature

microRNAs (1):
hsa-miR-24-3p
